# Medullary reticular nucleus, ventral part

Organism: Mus musculus (genes given as human orthologs)
Source: Harmonizome dataset Allen Brain Atlas Adult Mouse Brain Tissue Gene Expression Profiles
Set type: tissue
Association: gene-tissue associations by differential expression of gene across tissues
Measurement: gene expression by in situ hybridization

High expression (808):
BBC3, AR, CD46, ZNF502, SLC22A15, GLT1D1, SMU1, GRB7, FGFR4, PIKFYVE, P2RY14, LY75, TPRKB, CDC5L, CSDE1, SLC12A8, ASB5, COPG2, EPS8L1, CTH, MPP1, NME2, FKTN, CTSW, CDCA4,
LCN10, SCAMP3, SLC39A9, SEMA4C, F11, UNC93A, LMLN, FANCA, CLEC11A, SCARB1, MMP19, DYNLT2B, OLFM4, MRPL19, PGP, ATP6V1H, RARA, EIF5, RSAD2, SLC4A8, ATG14, APOL6, MYPOP, CDC42BPB, HSCB,
KLHL12, PLK1, HCRTR2, PSMC6, KBTBD3, NAPG, CCDC43, SELENOV, TMEM139, HS3ST1, CEP164, CRPPA, TMC4, METTL24, ZNF513, CRADD, DOP1B, ZNF408, MED8, PEX11B, CRISPLD2, RGSL1, LCMT2, STIL, RANBP17,
ZNF707, HLX, CNDP1, RTN2, EIF3F, STXBP1, CAPN3, PKD1L3, SDR16C5, SLC35B4, MEN1, MPHOSPH8, CYP26B1, BPNT2, CENPP, SOX9, TECR, FECH, CCDC47, PHKG1, SLC25A25, ATP5F1C, BRDT, HAO1, SZT2,
MRPL22, SLC5A6, RAB30, KCNA7, AQP9, BPIFA3, SRARP, MSH6, COQ3, PPP2R3C, ASPN, SLC5A1, KLHL24, CEP57, WNT2B, CBY2, PRRX2, CLHC1, PDPN, B4GALNT2, DUT, AZIN2, TBC1D5, TAF13, APC2,
VRTN, WDR81, ZNF251, LRRN4, TMEM114, RNF168, ETV3, EEF2, AANAT, LRRIQ4, SLX4, H3C8, EIF3D, SLU7, MYB, LIPE, ZBTB1, GFUS, SLC12A7, MOSPD3, PEX11A, LIPT2, IL21, SURF1, ARHGEF10L,
UQCRFS1, NRF1, CIMAP1A, GPX5, TMED5, GPER1, SLC27A2, ATP2C2, E4F1, GOT2, ANGPTL6, GEMIN5, FOXD2, ABCC2, TLR5, TMT1A, ARMCX5, ZW10, MAP4K4, TCP11L1, KCNA10, DHX37, FAM170B, HES2, MRPS2,
SLC11A2, RAN, TMEM43, REEP5, TTC9, ZBTB7A, ITPR3, BDP1, ABCB11, ANKRD61, NFE2L2, SHOC2, LETMD1, ADM, FAM174A, DDR1, HELZ, SLIRP, MRPL10, KCNK18, ST3GAL3, SRPRB, COPS6, CYBC1, BMPR2,
ATP6V0B, MYC, DPP9, IHO1, TPD52L2, PRELID3A, RHOV, TMEM62, OTOG, SUPT3H, COMMD9, PABPC4L, PDE8A, EMC8, FBXW2, PDLIM2, KRT35, DNMT3A, TCFL5, LYNX1, SLC35A5, UBA3, NEB, ABCD4, VNN1,
LOC101928991, CASP8AP2, CLN8, PIH1D1, NUDT15, ASB11, NDUFAF2, TMEM230, UROD, ILDR1, PCMTD1, SNAP91, DEXI, TADA3, ZNRD2, TFRC, NFAM1, ACAD9, FAM170A, PRLHR, TCF25, KLHDC2, NDUFS8, CALCB, FOXI2,
MIMS1, C10orf71, RTL8B, E2F6, ASB2, PRKD1, SPOCK2, AIF1, SIGLEC9, TMF1, PRDX5, HGH1, S1PR3, TINAG, PLA2G4D, KLHL15, PTDSS1, PALB2, SPATA20, AIFM2, TULP4, RUSF1, LRRC34, ADAMDEC1, STAB2,
PRSS42P, ATP6V1B2, KDM5D, KRT12, HERC6, PTPN18, KLRG2, ST8SIA4, PBRM1, WEE2, DHTKD1, SPRR3, SLC25A3, PKNOX1, TOP2A, IRAK1, ATP9B, CLINT1, TFEC, LVRN, TSC22D4, NDUFAF5, SLC25A10, MAP3K20, KATNBL1,
CMPK2, SDHD, PLXNA3, VSX2, KLF1, CPN2, BACE2, MGME1, ANO4, E2F2, GREB1L, ADCY10, LOC100505478, DTD1, CCDC185, PAX4, KIAA2013, BEX3, KCP, FADS3, MC3R, TBC1D9B, PRSS21, VCPIP1, SLC16A10,
EPB41L3, PSMB7, RBBP5, RND2, CCKAR, SLC27A4, TRAPPC1, RTL8C, LSP1, TANGO6, RPS27A, BMP5, VEGFB, NR1D1, ERMARD, TLE6, DHRS13, MTMR3, SH2D4A, PSMD11, LOC100132146, TTC34, C1QL4, SPRR1A, PINX1,
FAM111A, NOC3L, MLXIP, MMRN2, MEOX1, STX11, AIMP1, SLC6A16, PRKAA1, KCNA2, MRE11, MDGA1, TGM5, CCDC66, HECTD2, RASSF5, TAS2R1, DNAI7, LRRC8C, ATG4B, DTL, AGBL1, SNX19, SPDYA, C1QBP,
PNLIPRP1, NEK9, BICDL1, COPS9, DMAC2L, ASAH1, HECTD1, DCUN1D3, RAB11FIP5, BHMT2, BRICD5, GAB1, CRLF2, FGF19, TBX21, FOLR2, DOK4, NRCAM, PHKG2, SYNRG, DENND5A, TMED4, CDC50A, SMIM12, HARS1,
CDR2, ING1, ABCF1, CS, NPC1L1, RCL1, BMPR1B, PIGX, TMEM250, SCNN1G, VDAC3, SRXN1, KCNK10, ESF1, VSNL1, ELOVL6, EIF2S2, CLCN3, MSH5, ZNF24, SIPA1L2, HDHD3, GGT6, GLB1L3, CD80,
COL2A1, NTF4, MAD1L1, KANSL2, CTF1, MMEL1, GALNT12, MLXIPL, ADD2, CHM, TTC1, DEPDC7, DIP2B, FUT4, SLC38A2, FIMP1, VSIG1, STAT2, HYPK, BABAM2, TBX10, WDR70, LAMTOR2, NUS1, YJU2B,
IKZF1, KLC2, MLLT11, EFNA3, TUBB1, TYW3, TIMM23, PLEKHM3, COPS5, LAMP1, FASTKD2, KIF1A, VCP, RBIS, UBD, SRP54, NIPA2, TRPV1, SPATA3, NIPAL4, COPS3, ANGPTL2, MR1, NUDT18, APP,
HSF4, LMX1A, USP5, KIF26B, HS6ST1, GPRIN2, RAI1, METTL26, SLC38A12, TMUB2, LGALS1, HMGXB3, OLIG3, SLC35B2, TSHB, ABHD14A, SLC6A14, FUCA2, S100A4, PADI2, SERPINA3, PPIP5K2, GUCY1A2, TROAP, GALNT15,
MROH6, SNURF, TNFSF14, NDUFB10, THY1, ZBTB35, BACH2, EVX1, DENR, JUND, PREB, NFATC2IP, GNE, FAM168B, ASB6, ARHGAP44, ABTB2, CCDC110, TFAP2D, TGFB3, TCEANC2, IMP3, TBC1D15, TIE1, YWHAB,
PLAA, WNT4, PRDM2, VPS35L, NPVF, HACD1, UBE2O, SLC4A3, RANBP1, SULT4A1, GNG11, RBP2, DMP1, WASHC1, ATP6V0E2, SH3BP5L, CLTB, CAMSAP3, PCSK7, LRRC15, IRF9, GPR75, JAK3, GPX2, TNFRSF1A,
ENTREP1, PSMA7, SLC26A6, WNT1, RPS16, ATP13A2, SLC2A3, RIN3, ACRBP, FGF20, NAE1, FAM217A, COA3, MMAA, GPBP1L1, C1orf53, SEC16B, EML1, OPTN, CDKN2B, SIT1, ANKRD60, TTC39B, G0S2, STK31,
TMCO5A, BEAN1, ELF4, PDK3, PLEKHS1, NUCB1, CADM4, SPMAP2, TEX28, WDR31, SLC10A5, SLC7A1, PEBP4, MOCS2, RPL13A, VIP, XPNPEP2, CMTM2, ME3, SUCLA2, INO80D, GPR155, KAT5, CCDC83, DMWD,
ETHE1, PPP2R1B, MARCHF10, NAALADL1, JKAMP, SH3BGRL2, TMPRSS5, ZNF579, ZBTB18, LGI3, SPO11, AURKAIP1, WNT8B, FOXO4, DESI2, ERAS, SMIM20, PNKD, ADSS2, WFIKKN1, ABCF2, KRT4, OSCP1, FRMPD1, PTRHD1,
TCEA3, MINDY1, NRG3, GHRH, BBS2, LZIC, OCIAD1, ADGRF1, OSTC, PTPRT, DDT, OLIG2, BCL2L12, BORCS8, MTF1, ABCB8, CSK, ALDH1L1, ATXN7L3, SETBP1, CREB3L1, GPSM3, ZNF786, STARD4, MFSD6,
RWDD3, OPA1, TM6SF1, SLC25A5, GSR, ANKRD46, ZMPSTE24, SNCG, BEND3, WDR89, DNMT3B, G6PD, SLC18A3, PYGO2, DRAXIN, GMFB, IL20RA, SIK3, GATAD1, MSGN1, CRYGS, AKT1S1, ABT1, ODR4, PATL2,
NEURL1B, FCAMR, THOC5, LRRC49, BRS3, TAF1B, SEPHS1, MTOR, EOMES, MTDH, GPATCH2L, PXN, MYO1F, PCYT1B, GPR157, ABCA7, GATM, CLEC14A, SEC31A, SMIM23, SEMA4A, DDX1, DNAJB7, CHP1, BIN3,
NFIC, ACTC1, GOT1, BIN1, HARS2, EME1, ZFP41, KCNA1, RAP1GDS1, ARAP3, TAAR2, HOXB5, TPCN2, HMGA1, SRP14, ZNF174, WNT10B, KRT32, CANT1, CPTP, NOD2, PWWP3B, SUMO1, SLC39A6, SFN,
LMOD3, MYLK4, MTAP, PSMD13, OSGEPL1, TLCD3A, PAK4, APBB2, CLTA, RIN2, TMEM192, TAS2R38, CRYAB, NMRAL1, PIGK, SLCO6A1, EPGN, KCNS3, MBD3L1, EMD, TAAR9, SFRP2, SLC6A15, ZBTB40, TSSC4,
PLG, PPIA, DRAP1, PAX9, SPATA7, GLRX3, ABCA2, EIF4G2, PRODH2, ELAC2, SELENOI, TIGD4, FARSB, ELAVL2, ARL8A, ZNF750, ADHFE1, FRS3, INSIG1, TTC27, SLC15A5, GPR37, P2RX6, ABHD10, KPNB1,
SYT8, DMAC2, EIF1B, THADA, USP18, SNF8, PLXNB3, APLP1, PLD5, HSPB1, GARIN2, CPLX1, HOXA2, IL4R, TAFA5, UBA7, STAT1, ADRM1, KANK1, TRMT10A, DNAH10, PSMC3, C12orf43, MYOT, LDLR,
USP35, ANKRD33, PARP16, TJP3, SLC39A14, ENY2, STOX1, BIVM

Low expression (651):
BLNK, NOX4, SRSF11, EXOSC10, DERL2, SPATS2, ACAD8, ARHGEF5, NPEPPS, TACC3, ZIC2, CD79A, KRT5, KCTD12, NAGPA, ELAPOR1, METTL25B, DHRS7B, LARGE2, EFNA1, PLA2G2F, EPB41L2, INHA, CD300E, F3,
DSN1, ASGR2, WHR1, RPL22, MACROH2A1, KDM3A, DCLRE1A, RNASE1, GNL2, SYT17, MTARC1, CES3, ZCCHC9, H2BC17, ZC3H10, C7, RPE, LNX2, RCN3, PCDHGA8, MEGF6, STAT6, ERLEC1, ACAD10, KMT5B,
PRRT4, WDR83, EXT2, CYBB, WIPF1, CABP5, LRPAP1, HACL2, RNF141, FKBP1A, MTMR1, ST8SIA6, SPATA2, ITPRIPL2, ABRAXAS1, FAM20B, C1orf54, SHTN1, ALAS1, MICOS13, SERPINB4, BCL7A, AMMECR1L, OLFML3, AGPAT5,
NME7, CCDC125, SACK1C, SIKE1, B3GNT3, PAPOLG, ATF7IP, CCDC89, SLC35G6, ATAD1, LRP1, JPH2, DDO, TMEM164, CLPS, VPS45, ARSB, NOP2, VCAM1, TYROBP, MAU2, APH1B, PLAGL1, RIC1, ARIH2,
SDHC, ROM1, SUZ12, TMBIM6, ARID4A, ELK4, GIMAP6, CDK5R2, LYSMD4, PRR3, MAD2L1BP, UBL7, SLC26A11, HNRNPDL, MSR1, CPS1, SULF2, BKGD, SMAP1, PSMG3, VAMP7, EFHB, CBX7, MFAP3, ELMO2,
EPHA10, ANKRD42, MIF4GD, SLC16A13, CILK1, SORCS3, CHPF2, LDB2, GAL3ST2, YME1L1, PLCL2, ENAM, RDH5, DDX41, CENPM, SMARCD1, DCAF12, PUM2, TTC23L, MLF2, BBS9, CDC40, SPAM1, TMEM17, EEF1G,
USP24, RAC1, PXDN, PRPF6, TRAM1L1, CNOT9, SLC46A3, KLHL28, COMMD3, DGKH, PCED1B, ZNF467, ST18, CNOT7, ALDH6A1, HCFC2, PARP6, PLEKHG6, ADIPOQ, FAM180A, ELL, SUSD1, SDCCAG8, CCNJ, KDELR1,
DNAJC4, MLLT3, NDEL1, ETF1, TRAFD1, TRIM45, PSD2, HECA, PCDHGC3, DOLPP1, CD47, KIAA0040, NOS2, SETD3, CAVIN3, MED25, SDHAF2, TOGARAM2, TOM1, PSD3, B3GAT1, KCTD11, SLC1A5, CDC42SE1, RTL6,
NEIL3, FAM220A, GABRA1, TRAM1, DARS2, TMC8, HNRNPLL, ABHD16B, NIPAL2, SMAD3, LUC7L3, ABCA8, F2RL1, ATN1, TMED7, MAP3K21, SLC25A23, ANKRD23, TRIM6, RRP7A, GAPVD1, NHLH2, MAST3, IGFBP4, MRPS16,
NT5DC2, RCBTB1, TMEM222, ARL13A, HSD17B4, MCRIP1, MED29, CHRAC1, CSNK1G1, SNX2, REEP3, SENP6, KMT2C, AVEN, KRT79, PSMD14, RGS12, OXCT1, FLAD1, SETD4, TMEFF2, BTNL2, TENT5A, NNAT, ATG13,
NCKAP5, DCTN5, CDK17, ARHGEF6, KDM5B, ZNF280D, MRPL16, PLPP5, LHPP, ERLIN2, TMEM119, SNRNP70, NRROS, JAZF1, RASSF9, CDC23, CD37, FLCN, GRK6, POMGNT1, ADNP2, NECAP2, DMRTB1, NFKBIZ, EHHADH,
DNAI4, MGAT4C, MRPS17, KCNIP3, SRSF10, IQCE, TXNDC11, PCED1A, PDE4DIP, LPL, INMT, ZNF717, ZNF334, GAMT, MMADHC, LONRF3, VPS8, PLEKHA4, CLBA1, COL1A1, GIT2, METTL16, MS4A2, LRRC38, IFIT2,
NR2F1, API5, UBE2H, AZGP1, APOH, CAVIN4, RBM45, AGXT, GNB1, CASQ2, ZFAND6, SH3RF2, SIX3, TRIM44, PTPDC1, PABPN1, EIF3C, TMEM47, PLK2, PCNX1, NONO, ARMCX6, GGA1, ELP6, SYDE2,
EMILIN1, SRRT, OTOP1, CLP1, CHD3, TEX9, TRIM17, EDNRA, RPP25L, SPTBN1, AUP1, IL1RAP, MAMDC2, EGR4, PIK3R2, SSC5D, SFRP5, ZSWIM1, ZNF43, EMSY, EDNRB, TSKU, ATP5PD, LAMC3, ATP6V0D1,
TNNT1, SACK1G, NUCKS1, GJB4, PPAT, ZNF644, SULT1C2, CLDN19, RNF8, TMEM106B, SETX, CDPF1, BLOC1S3, ESAM, SSRP1, CALHM2, TP53RK, LTBP4, ZFP57, PIK3R6, PLPPR1, AMZ2, B9D2, GRIN2C, ITGA2,
SLC35A4, FAT4, FGF7, MATN4, ARFGAP1, DCAF13, TDP1, PTPMT1, COCH, SPAG16, DCAF12L2, SFSWAP, UACA, EIF3M, HMGN1, NDUFAF3, MRPL27, PDZRN4, METTL23, SPMAP1, ATP7A, OR1L8, OR51I1, ECHDC2, PPA2,
H2AC25, FUCA1, NUP107, CTSF, MAF1, ITGBL1, ECT2, SAYSD1, DDB2, RPA2, MAFF, MAK16, NWD1, ULK4, LTV1, SUMO2, TCP11L2, FAM32A, COMMD7, LOC728637, CA4, PDE5A, ARG2, TERT, SDC3,
CTU1, NUDT3, PABIR1, TSPYL1, MRI1, NR4A3, GPC3, NYX, TAOK1, POP1, CREG1, EPM2AIP1, PCDHGA5, EDN2, TMCO6, SYBU, CENPE, POFUT3, RBM17, CKAP4, TDRD5, SDC2, SLITRK5, OOEP, SHANK3,
LAMA5, THOC1, TBC1D20, CCNG1, SACK1A, CD84, TMEM132A, KCNF1, KIRREL1, C1QA, RBM10, INO80, GRK4, PRKRIP1, LAMB1, CPOX, TMEM120A, SPRY2, ITM2B, ZNF250, TBC1D10A, SEPTIN12, EXOC3, KLF15, GPR39,
EFCAB9, C5orf46, WNT3A, CDCA5, TANGO2, SAXO5, SPON1, CARNMT1, TEX56P, CYP2C8, ODAM, COQ8A, KLHDC3, MED9, GCAT, GPBP1, TNFRSF17, THNSL2, LZTR1, AMOTL2, AKR1C4, USP4, SNRNP200, CDH12, CLTRN,
ITM2C, SERPINF2, FUBP1, PES1, PDS5B, DZIP3, KANSL1, SLC7A11, CLEC18B, STXBP4, MTA1, KCNK16, SASH3, ITIH4, GPS1, METAP2, FAM133B, KIF18A, SLC15A2, RNF135, NAB1, ARMCX1, ALDH4A1, PARP12, RNF43,
FNDC8, SPEF1, FLOT1, MED21, RS1, FNDC9, ZBTB44, SLMAP, DNAJC19, AQP3, TMEM178A, LYPLAL1, SPINDOC, NUP88, ZNF436, AGR3, TNRC18, ZMYND11, MINDY2, IFFO2, MXD4, TPPP, SNX30, SLC16A11, TSNAX,
CPED1, ALCAM, ENG, MMP10, SELPLG, ADCY8, RBP3, CCDC39, CENPO, TLL1, ANKRD53, FANCD2, MRPL36, EPYC, TRIM55, PTPN13, NARF, NOTO, TAFA3, ITPRIP, EFCAB5, SNRNP35, HOOK2, KLHL30, IK,
EPHA5, NUDC, ASRGL1, BZW1, KCNN4, HOOK1, LRRC1, HNRNPH1, YTHDF3, EZH1, MMP12, HNRNPL, MIS12, TOP2B, RTN4, BRK1, ALDH3A2, ITPA, ISCA1, DYNC1LI1, FIRRM, SIX5, MAP4K1, WDR17, PLXNA2,
KCNJ9, VTI1B, ARHGAP4, FAM131A, PMM2, GRK3, ENOPH1, DDX31, PLAT, NXT1, CDC42EP1, IL38, EGFR, TUBGCP5, TFEB, PKM, RASSF10, GLB1L2, EIF2B1, CRYZL1, SLC71A2, SCLY, SAMD8, BAZ1B, PPP1R26,
RGS7BP, C6orf47, CCDC60, ITGB8, RASD2, ARAP2, SCN5A, EPS8L2, GARRE1, MYL6B, NCOA3, SQSTM1, ESYT2, STAMBP, SLC35C1, RARB, VMAC, PDZD11, P3H3, LOC102723545, RARG, VCF1, PARP2, PTPRZ1, PRDM16,
LAPTM5
